Gene list: paraferritin complex
Species: Homo sapiens
Database: Harmonizome dataset COMPARTMENTS Text-mining Protein Localization Evidence Scores
Description: A cytoplasmic protein complex that contains integrin, mobilferrin and a flavin monooxygenase, is capable of reducing Fe(III) to Fe(II) utilizing NADPH, and is involved in iron transport. Fe(II) is required in the cell as the substrate for ferrochelatase in the synthesis of heme. (Gene Ontology, GO_0070826)
Set type: cellular component
Association: protein-cellular component associations from automated text-mining of biomedical literature
Measurement: association by text-mining

Genes (11):
- SLC11A2 (solute carrier family 11 member 2)
- HEPH (hephaestin)
- TF (transferrin)
- FECH (ferrochelatase)
- B2M (beta-2-microglobulin)
- HFE (homeostatic iron regulator)
- TFRC (transferrin receptor)
- FTL (ferritin light chain)
- FTH1 (ferritin heavy chain 1)
- DECR1 (2,4-dienoyl-CoA reductase 1)
- MB (myoglobin)
